Organism: Mus musculus
Source: Alliance of Genome Resources disease annotations
Evidence codes: IEA electronic annotation

Associated genes (1):
- Gnal (guanine nucleotide binding protein, alpha stimulating, olfactory type): implicated via orthology, IEA based on GNAL (Hsa)

Disease: dystonia 25
A multifocal dystonia that is characterized by cervical, laryngeal and hand-forearm dystonia, and has material basis in autosomal dominant inheritance of heterozygous mutation in the GNAL gene on chromosome 18p11.
Identifier: DOID:0090055
Synonyms: DYT25
Parent terms: is a autosomal dominant disease; is a multifocal dystonia
